# NSUN2 (NOP2/Sun RNA methyltransferase 2)

Organism: Homo sapiens
Source: TransmiR v3, literature

Repressed microRNAs (1):
- hsa-mir-125b-2: PMID 25047833
